# hippocampal atrophy

Organism: Rattus norvegicus
Source: Rat Genome Database disease ontology annotations
Evidence codes: IMP mutant phenotype; ISO sequence orthology

This is a decrease in the size of the hippocampus as a result of some external stress or disease.

Genes annotated directly (2):
- Hdac6 (histone deacetylase 6): treatment, IMP PMID:31432127
- Sqstm1 (sequestosome 1): ISO from ClinVar PMID:25741868

Identifier: DOID:9004947
Synonyms: atrophy of hippocampus
Parent terms: is a Atrophy; is a brain disease
